Organism: Homo sapiens
Source: ChEA3 tissue library, other lower GI
Content: genes co-expressed with the factor in samples of this tissue

Co-expressed genes (300):
USP25 ZNF507 ARHGAP29 CDC73 SENP1 AHCTF1 ZNF571 WWC2 IMPG2 HEATR1 REST STON2 CAMSAP2 RASSF8 CHM ERBB4 ZFP28 KLHL11 ZNF260 MALT1 ZFX USP37 ZNF780B PIAS2 PTPN13
URI1 CSRNP3 CPSF2 CLOCK USP45 LLNLR-285B5.1 TRMT5 TMED8 ASF1A NAA25 STYX USP48 CSE1L SLC30A6 ZNF607 KDM6A RC3H1 KTN1 TRIM33 KRAS CHML TRIM23 KIF2A ZNF134 ZNF621
FER MRPL42 DNM3 SAMD12 C5orf22 SHISA9 MTCYBP14 PLEKHA8 ZNF420 ZNF780A ZNF585A GULP1 TRIP11 ICE2 GMPS PTPN4 PIGN ERCC6 RUFY2 KPNA4 ZNF17 PSME4 MTMR7 APLF LATS1
BBS9 IPO11 ASB4 ZMYM1 MCM8 HDAC9 MAP4K3 PCNX4 MAP4K5 HSPA13 WNK3 PRKCI NLN RLIM RP11-241F15.3 HBS1L BTRC UTP25 PHIP WDR36 HACE1 LIN54 PIK3C3 RFX7 SUV39H2
ADAM10 RO60 EPC2 UBA2 ZNF81 NIN RC3H2 FRS2 HAUS6 VMA21 SLC39A10 SBNO1 RPRD1A PIK3C2A ZNF146 NCOA3 ZNF41 QSER1 LTN1 BEND6 RANBP2 LRRC37A3 FANCM LSM14A ERCC6L
AFF4 SCAF11 RALGAPB NMD3 NAPG PTPDC1 CACUL1 USF3 DR1 PHC3 PAPOLG SAV1 EXOC8 RNGTT RPL12P29 RAB11FIP2 TSNAX-DISC1 HSPA4 GTF3C3 CCNT1 LIN9 WDR75 NHLRC2 RPL36AP15 ZNF148
FAM120C EPHA6 PPIP5K2 ZBTB11 GPD2 RBL1 ALG10B DPRXP1 MED13 KLHL7 WDHD1 MANEA CRLS1 PRMT3 EIF4G2 CANX UBR3 ZMYM4 KANSL1L ITCH PPAT TMEM184C NEDD1 POT1 HTRA4
RPS6KB1 AGGF1P8 BCAT1 RICTOR RLF RB1CC1 MRTFB MATCAP2 EIF2S1 MOSPD2 GGNBP1 TRIM37 SP4 ZNF37A AKAP11 MSL2 BRAF ZXDB DICER1 TJP1 ZBTB21 RUFY3 RP11-548H18.2 ALCAM ZNF484
CDC23 RP5-864K19.6 SKIC3 STRN TOPBP1 JADE3 DYNC2H1 JMY MAP3K2 NFAT5 NSD3 ARIH1 SOCS4 G2E3 RBBP9 HOMER1 MFAP3 ZNF441 EIF4G3 ARID2 GUF1 RMP64 SMAD4 ZYG11B TAS2R14
SEC61A2 PLEKHA3 FZD6 ZNF510 UBXN2B ZNF451 TOGARAM1 CNKSR2 TMEM33 ODR4 TENT2 PUS7L ZNF568 ZZZ3 NUP107 FXR1 GNPTAB LNPEP TASOR DCBLD2 NIPBL RAB3GAP2 PCM1 EIF2AK2 CTD-2010I16.1
MTX3 ZNF280B TMEM106B PRKD3 CHIC1 TADA1 OSBPL11 FAM117B CTC-471F3.5 GPBP1 YIPF6 EYA3 SMARCAD1 TEX35 MAML2 WDR41 UBN2 OR11A1 ANGEL2 LMBR1 VPS54 KATNAL1 DIS3 XPR1 UBA6
ATF2 ZNF644 MFN1 CRYZP1 TAF2 RBBP8 CALHM5 ZNF248 MRPS30 ZNF709 CPLANE1 CDC27 ZNF107 SOX5 ATF6 RASAL2 DPY19L1P1 OTUD4 MAP3K7 FBXO30 ZNF75D MIB1 ZNF354C UBE3A DCLRE1A

Transcription factor: ZNF585B (zinc finger protein 585B)
